granzyme-mediated programmed cell death signaling pathway (GO:0140507)
Mus musculus, miEAA, GO Annotations indirect mature

microRNAs (11):
- mmu-miR-504-5p
- mmu-miR-10a-5p
- mmu-miR-221-3p
- mmu-miR-10b-5p
- mmu-miR-3074-2-3p
- mmu-miR-129-5p
- mmu-miR-3470a
- mmu-miR-686
- mmu-miR-210-5p
- mmu-miR-301b-3p
- mmu-miR-223-3p
